# acetoacetate-CoA ligase activity

Organism: Xenopus tropicalis
Source: Gene Ontology annotations
Aspect: molecular function
Evidence codes: IEA electronic annotation

Catalysis of the reaction: acetoacetate + ATP + CoA = acetoacetyl-CoA + AMP + diphosphate + H+.

Genes annotated directly (1):
- aacs (acetoacetyl-CoA synthetase): enables, IEA

Identifier: GO:0030729
Synonyms: acetoacetyl-CoA synthetase activity
Parent terms: is a CoA-ligase activity
